# N-acetylgalactosamine kinase activity

Organism: Macaca mulatta
Source: Gene Ontology annotations
Aspect: molecular function
Evidence codes: IEA electronic annotation

Catalysis of the reaction: ATP + N-acetyl-D-galactosamine = ADP + N-acetyl-alpha-D-galactosamine 1-phosphate.

Genes annotated directly (1):
- GALK2 (galactokinase 2): enables, IEA

Identifier: GO:0033858
Parent terms: is a phosphotransferase activity, alcohol group as acceptor; is a carbohydrate kinase activity
